SET domain containing 8 (KMT5A)
Therapeutic Target Database, preclinical target

Gene: KMT5A
Synonyms: SETD8; SET8; SET07; SET domain-containing protein 8; PRSET7; PR/SET07; PR/SET domain-containing protein 07; PR-Set7; N-lysine methyltransferase KMT5A; Lysine-specific methylase 5A; Lysine N-methyltransferase 5A; Histone-lysine N-methyltransferase KMT5A; H4-K20-HMTase KMT5A
Class: Methyltransferase
EC number: EC 2.1.1.-
Function: Specifically monomethylates 'Lys-20' of histone H4 (H4K20me1). H4K20me1 is enriched during mitosis and represents a specific tag for epigenetic transcriptional repression. Mainly functions in euchromatin regions, thereby playing a central role in the silencing of euchromatic genes. Required for cell proliferation, probably by contributing to the maintenance of proper higher-order structure of DNA during mitosis. Involved in chromosome condensation and proper cytokinesis. Nucleosomes are preferred as substrate compared to free histones. Mediates monomethylation of p53/TP53 at 'Lys-382', leading to repress p53/TP53-target genes. Plays a negative role in TGF-beta response regulation and a positive role in cell migration. Protein-lysine N-methyltransferase that monomethylates both histones and non-histone proteins.

Drugs by highest clinical status
Preclinical: MS2177; UNC0379
Investigative: nahuoic acid A (inhibitor); MS453
